SOX17 (SRY-box transcription factor 17)
Homo sapiens, TransmiR v3, literature

Activated microRNAs (4):
- hsa-mir-224: HPAECs, ChIP, Luciferase reporter assay, DNA pull‐down assays; PMID 36919784
- hsa-mir-302b: HT29;LoVo, ChIP; PMID 33739578
- hsa-mir-371: PMID 25868860
- hsa-mir-361: HPAECs, ChIP, Luciferase reporter assay, DNA pull‐down assays; PMID 36919784
